Organism: Homo sapiens
Source: Probes & Drugs

Targets (5):
- NFKB1 (nuclear factor kappa B subunit 1): biochemical pActivity 6.79
- GLI1 (GLI family zinc finger 1): biochemical pActivity 5.97
- RELA (RELA proto-oncogene, NF-kB subunit): biochemical pActivity 6.79
- NFKB2 (nuclear factor kappa B subunit 2): biochemical pActivity 6.79
- LMNA (lamin A/C): biochemical pActivity 5.5

Compound: PD226200
